# peroxynitrite isomerase activity (GO:0062213)

Organism: Homo sapiens
Source: miEAA, GO Annotations indirect mature

microRNAs (1):
hsa-miR-3187-3p
